hsa-miR-615-3p
Homo sapiens, DIANA-TarBase v9

Targets supported by CLASH (54):
APBA3, MRPS15, CBX6, ATP2B1, PPIF, PLOD2, ADAMTS1, RANBP10, H2BC21, YDJC, GLA, MOV10, MAP7D1, THRAP3, BCOR, CDK6, ZNF687, PRDX4, CDC6, PDXDC1, ASNS, PTMA, RPL23, GOLGA2, LIG1,
EBNA1BP2, TM9SF2, GTF3C1, CEP250, FLCN, EDF1, CCND2, NMNAT2, AKTIP, TACO1, LMTK2, GNPTAB, TUFM, DNAJC10, FOXK1, ITPRIPL2, YBX1, GANAB, GTF3C4, DDIT4, MPP2, MT-CO1, SAE1, UVRAG, RPS2,
BAG6, UBE2C, DDX55, ST14

Targets supported by CLASH, HITS-CLIP (1):
GAPDH

Targets supported by CLASH, HITS-CLIP, PAR-CLIP (1):
- KMT2D (lysine methyltransferase 2D)

Targets supported by CLASH, PAR-CLIP (3):
DLAT MAGEF1 SRRM2

Targets supported by HITS-CLIP (58):
ADAM10, ALDH4A1, ARVCF, ATP5F1B, AXL, BIRC6, BLOC1S1, CEBPZ, CHD7, CPSF7, CSK, DLST, DRG2, EIF4G2, ERBB3, FAT4, FBXW7, FUBP1, GATA2, GMFB, GORASP2, GRB2, H4C3, HECTD4, HIVEP2,
KBTBD8, LARP1, MAGED1, MBD5, MCM6, MCM7, MTR, MYB, NADSYN1, NCK1, NCOR2, NECTIN4, NUP205, PARD3, PIKFYVE, PKP4, POLR2E, POU2F1, PPP3CB, PRMT1, PSME3, RAB3GAP1, RLF, SEC62, SLC16A14,
SLC25A24, SPTBN1, STAU1, TJAP1, TLN1, TP53INP1, TRMT112, USP48

Targets supported by HITS-CLIP, PAR-CLIP (13):
BRD4, CTNNB1, CTR9, EIF4G1, FBRS, FLNA, MAP3K11, PLEC, POLR2B, SPECC1, STK38L, TFDP1, USP22

Targets supported by PAR-CLIP (344):
EIF3M, CD9, MACF1, GLS, TRIM21, LMAN2, KLHL11, MARK2, DNAAF5, PLCB3, SERF2, CLUH, GTF3C2, NOP10, FAT1, BCL9L, DOCK1, PA2G4, SF3B3, DHX37, DNAJC9, WNK4, CBX4, NUCLEOLIN, URI1,
LUC7L3, ANKHD1-EIF4EBP3, RAD23B, GCN1, EFTUD2, FN1, PCBP4, ZMYM2, VASP, NASP, TOP1, RGP1, R3HCC1L, BEGAIN, ESRP2, PTPA, SFPQ, PPP5C, GSK3B, CBL, COPRS, MROH1, CLTA, UBE2D2, YJU2B,
LRRC59, DNAJA4, SCAP, PRPF8, KIF26A, MKNK2, ATXN1L, CREBZF, EIF3A, TNRC18, FOXO3, RBM25, SUPT16H, DIP2A, ETNK1, ZNF503, AAAS, IER3, HMGA1, ENSG00000286235, NCBP3, KRT19, RACK1, MACROH2A1, PCBP2,
SYNGAP1, NFKB2, KDM3B, KIAA1671, MAST1, ZNF281, RAB25, GATAD2A, ARHGAP35, CDC25A, HACD2, CAPZB, MLEC, CAD, HSP90AB1, SLC25A28, RNF126, ERP44, EGR1, ARID5B, DISP2, SSH1, UGCG, CIAO2B, ZNF316,
BCL9, PAM, FTH1, TAF4, SERTAD2, PCBP1, UBB, SENP3, UBN1, BAHCC1, PITHD1, ARPC5, NOP56, XPO1, MEF2D, GPS2, MYOF, EMG1, USP7, DVL1, IRF6, PPP1R9B, ASF1B, CALM1, HAX1,
CCNT2, TYMS, C11orf68, FNBP1L, ANKRD27, SF3A3, NDFIP2, MTHFD1, TNFSF9, REXO1, RPP30, GTF2F1, DIDO1, PTGFRN, LMNA, TICRR, PSMC2, GOLPH3, POLDIP2, NIPBL, POLR2A, QSOX1, ELK4, B4GALT5, PPP4R3A,
TSC22D2, MCM2, ARHGEF11, CCT3, TIMM23, FASN, MLLT1, USP8, CAMSAP3, NACC1, SRSF2, CCDC88A, TEAD4, ILRUN, DENND4B, PRRC2A, H2AC15, RNF216, KDM6B, TMEM255A, SF1, PHF3, TBC1D16, ACTN1, BOP1,
GOLGA3, ZNF830, SUPT6H, HECTD1, CTNNA1, SRP68, SON, RAB3IL1, ATG2A, HNRNPU, AMOTL2, ACTB, MTRFR, IGBP1, PRDM2, LLGL1, MYC, EDARADD, FBXW5, HK1, DYNC1H1, VIRMA, EIF2AK2, MIMS1, PRPF40A,
FUCA2, NCS1, RBBP8, KDM5A, DGKD, MLPH, TFG, CNN3, IRAK1, FADD, ARHGEF2, TMEM64, ERI3, ACTG1, PTPN23, BRD1, PPM1G, VCP, DNAJC14, SMC3, LRP10, YTHDF3, NEDD4L, LEMD3, TLL2,
EMSY, GPAA1, MRPL51, ANP32B, CASC3, MIA2, ARL8B, IARS1, NR1D1, TCF3, INO80, ANKRD10, CSNK1D, NUP210, PRDM4, ADPRHL1, ZNF326, NBR1, EVX1, TPD52, SLC39A7, CIC, CCDC85B, NARS1, UBE3A,
URB1, QTMAN, RICTOR, RBM26, CHD4, PIAS3, CHD1, HDLBP, NONO, HAPSTR1, CMTR1, SPEN, ARHGEF9, PRRC2B, GSPT1, LATS2, SRRM1, GDF15, ANXA7, KRT8, DHX30, LZTS2, IGF2BP2, CCHCR1, ECD,
HNRNPUL1, SKI, PHC2, DSP, RRP15, PI4K2A, MGAT1, SLC25A44, DNAJC21, SLIRP, TASOR2, SRCAP, NFIA, FLNC, PIGT, TPM2, PAPOLA, RNF169, SART1, APLP2, RERE, CNOT6, FBXO38, ABI2, RARA,
PATL1, SETD1B, LRFN4, PALM2AKAP2, GCC2, EMC1, E2F7, EEF1G, WASF2, KLF6, CTNND1, PPP1R18, NECTIN3, VGLL4, CNOT1, MPRIP, ATXN2L, DLG5, PSMC5, SMARCA4, CLIC4, SARS1, KPNB1, ZFHX4, LOC112694756,
ALDH9A1, COL6A2, KHSRP, ANKRD11, RAF1, HERC5, KMT5C, ASXL2, LCOR, ATXN7L3, SIX1, PTPRS, VTI1A, ANKRD13B, RPL19, GPR17, CSNK1E, NINJ1, SMARCD1

Targets supported by qCLASH (1):
- TMEM135 (transmembrane protein 135)
